proton binding
Escherichia coli K-12, Gene Ontology annotations

Binding to proton.

Identifier: GO:1901691
Synonyms: hydrogen ion binding
Parent terms: is a cation binding
Aspect: molecular function
Evidence codes: IDA direct assay

Complexes and other annotated entities (2):
- Hydrogenase-2 complex: enables, IDA PMID:25368299
- Hydrogenase-1 complex: enables, IDA PMID:19917611
